# Stem cell, Lacrimal gland

Organism: Homo sapiens
Source: CellMarker 2.0
Tissue: Lacrimal gland
Condition: normal

Marker genes (1):
- ABCG2 (ATP binding cassette subfamily G member 2 (JR blood group)): experiment (PMID 22253725)

Cell Ontology: CL:0000034
Papers: Establishing human lacrimal gland cultures with secretory function. PloS one 2012 (PMID 22253725)
